Postnasal drip
Homo sapiens, Enrichr library PheWeb 2019

Set type: genes mapped to variants associated with a trait
Resource: http://pheweb.sph.umich.edu/

Genes (16):
ASCC3 C16orf96 CENPS CSMD1 CTNNA2 ESRRG FAM20A ITGA6 LRPPRC NOVA1 NRG3 OTOGL RAP1A SPRN TENM3 TLE4
